Organism: Homo sapiens
Source: ScType database
Tissue: Eye

Expressed markers (17):
BMP2, BMP4, CD34, CD55, CD93, CDH5, CLDN5, FLT1, GNG11, ICAM1, MED1, PECAM1, SLCO1A4, TGFBR1, TMEM98, TNFSF12, VWF

Cell type: Endothelial cells, Eye
